Organism: Mus musculus
Source: Enrichr library Allen Brain Atlas
Set type: genes expressed above or below the brain average in a brain structure
Resource: http://www.brain-map.org/

Up-regulated or higher (301):
Calcb, Tnfrsf1a, Hars1, Cln8, Angptl2, Alms1, Wdr81, Lipe, Atic, Kcnj1, SLC22A24, Gne, Jak3, Esyt1, Mrpl39, Lrsam1, Pdlim2, Adcy10, Prss37, Thtpa, Fam169a, Zfp618, Pikfyve, Bcam, Acbd3,
Iars2, Phox2a, Kat5, Rab32, Tbx15, SERPINA3, Agrn, Or13g1, Mthfsd, Gpr157, Tns1, Krt73, P2ry14, Klhl24, Agpat3, Mrap2, Lrrc27, Pik3cg, Mrpl47, Tti2, Gmpr, Nt5dc1, Kcnj14, Armcx5, Lsm1,
C7ORF31, Ube2r2, Pex14, B3galt5, Synrg, F11, Ninj1, Hectd3, Mrgprf, Casp14, Klhdc7a, Tas1r3, Slc6a16, Adamts14, ZNF764, Srprb, Lpin1, Tyw2, Spint4, Eps8l1, Dcaf15, Blmh, Mtor, Galnt12, Spata9,
Hoxa2, Avl9, Pigx, C8ORF74, Nfe2l2, Cd151, Ttbk2, Kdm5d, Mppe1, Aqp9, ZNF519, Vsx2, Aste1, Myc, Gja3, Adam9, Slc11a2, Pam16, Klf1, Cd46, Mmrn2, Cavin1, Lsm3, Cdk2ap1, Nod2,
Dnmt3a, Etv3, Gadd45gip1, E4f1, Sycp3, Glra4, Rnf168, Tagln2, Crlf2, Mettl15, Slc39a14, Lsm4, Stat2, Scarb1, Gsdme, Clec11a, Dcun1d4, Fgfr4, Gbx2, Apobr, Parp16, Aph1a, Gpr63, Slco1c1, Slc4a8,
Slc9a8, Nkrf, Asb14, Exog, Szt2, Rbms1, Rgsl1, Ociad1, Smad6, Cdkn2d, Mrpl10, Wnt4, Tc2n, Aanat, Nr2c2ap, Hal, Ghrh, Msgn1, Slc17a3, Snx8, Kcna7, C9ORF173, Zfp511, Anxa2, Rtn2,
Wnt10b, Elovl2, C11ORF73, Slc9d1, Plekhn1, Eaf1, Ldlr, Gsdmd, Nrf1, Col14a1, Ptprm, Zbtb1, Usp8, Tcirg1, Gpr75, Lats1, Slurp1, Idua, Fastkd1, Kcns3, Qtrt2, Glb1l3, Ing1, Sh2d4a, Popdc3,
Surf2, Unc93a, Aspg, Gfus, Hmx1, Vdac3, Stbd1, Lig1, Cyp7a1, Adamts3, Atg14, Kcnk18, Klhl8, Ar, Gstm3, Slbp, Tyms, Dipk1a, Ufc1, Pax7, C16ORF58, Mcc, Wnt2b, Tigd4, Bhmt2,
Mettl14, Rpp14, Capn1, Exosc1, Ppp2r2b, Pus7, Scaper, Folr2, Plcb3, Pigz, Gtf3a, Spink5, Ublcp1, St8sia4, Msh2, Nynrin, Mbnl1, Tubb4a, Olig3, Hmgxb3, S1pr3, Nod1, Rnd2, Asb6, Tmprss5,
TP53BP2, Lsp1, Trim72, Slco2b1, Hjurp, Tlr5, Lyzl6, Hmgcll1, Acad11, Entpd3, Atmin, Ankrd35, Itpr3, Angptl6, Sit1, Mrpl19, Mc4r, Siah3, Nherf2, C8ORF59, Ptcd2, Sdr39u1, Il15ra, Eif4b, Urb2,
Itgax, Pcyt1b, P2rx3, Utp6, Sv2c, Ttc9c, Pax8, Prrx2, Plxna3, Rarres1, Yars1, Dynlt2b, Stk31, Ptgr1, Minar1, Ghsr, ERVFRD-1, TAS2R60, Tmem62, Zfp654, Rfk, Ccdc68, P2rx6, Tube1, Slc35b2,
Siglece, Snx19, Tnfsf14, Mrps22, Gem, Slc35f2, Rbm11, Cast, Grb7, Tacr2, Myo1a, Tsc22d4, H3c8, KIAA0430, Dtd1, Qrsl1, Slc18a3, Arid3a, Cdkl4, Xkr9, Eif5, Lysmd1, Ly6g6d, Plcd4, Flt1,
Xpnpep2

Down-regulated or lower (300):
Tent5b, Ube2t, Egfl7, Gldc, Or56a3, Ifitm3, Cd44, Gkn1, Ccnj, Tdrd5, Ugt2a2, Sulf2, Rad9b, Rin1, Mis12, Ucp2, Pdzd4, Ano1, Hpdl, Kdm3a, Esam, Myf6, Foxj2, Tram1, Ripk2,
Cxcl12, Egfr, Pank1, Mettl8, Hacl2, Kmt5b, Ptpn6, Snai1, Slc46a3, Spam1, Appl2, Top2b, Grin2b, Eef1g, Marveld1, Myo1b, Dapk1, Ang, Wipf1, Ncf2, ZNF565, Ilk, Msl1, F3, Eif4ebp1,
Prr14, Api5, Myod1, Ube2h, Cpxm2, Vmac, Septin12, Igfbp4, Calb1, Lrrn3, Matn4, C1qc, Lsr, Kif16b, Fos, Oxgr1, C1qa, Pm20d2, Stxbp4, Agbl5, Rhobtb2, Or9a2, Kcnf1, Rai14, KIAA1324,
ZNF7, Nr3c1, Adnp2, Zfp57, Ugt2b5, Polr3f, Casq2, Ahsa1, Tafa3, C7ORF25, Nucks1, Atg13, Mmrn1, Alg3, Pcdhga6, Or52i2, Tmem119, Slc6a20b, C1ORF54, Dynlrb2, Nnmt, Rc3h1, Ring1, Ednrb, Pprc1,
Id3, Utp4, Tceanc, Ctsc, Mid1, Parp8, Oit3, Fap, Apip, Suclg2, Cyp7b1, Igfbp1, Evc, Epcam, Olah, C3ar1, Spata4, Cpne7, Txndc2, Alas1, ZNF91, Tmem47, Shmt1, Tpsg1, Wls,
Rbpms, UGT2B7, Ccnl2, Cyyr1, Tef, Lonrf3, Tspyl1, Ces4a, C1ORF95, Acox1, Fxyd1, Hephl1, Mrpl14, Chd3, Noc4l, Cybb, Lrrc3b, Rsph14, Gpr146, Acad10, Nectin2, Fam107a, Slc25a18, Elmo2, Fkbp1a,
Gpr33, Zfpm2, Epor, Gpr26, KIAA2022, Aldh6a1, Slc6a1, Cwf19l1, Tex13a, Psd2, Aldh3a2, Mov10, Slc35f4, P3h3, Gdpd2, Eps8l2, Megf6, Sytl4, Nipal2, Rsbn1, Xpo1, Tpd52, Rhbdl1, Slc39a1, Prdm9,
Ctsh, Slc2a13, Csf1r, C19ORF45, Slc26a11, Ift38, Lpl, Msr1, Rln1, Zdhhc23, Cpsf7, Cxcl14, Aph1b, Polr2d, Dcaf12, Dpy19l3, Ptprn2, Fam180a, Pcdhgc3, Alkbh7, Tsnax, ZNF644, Eef2kmt, Snx15, Slc7a11,
Sfxn1, Lpo, Nupr1, Srpx2, Ereg, Sh3yl1, Xrcc4, Llgl2, Pdx1, Zfpl1, Lama4, Zfp551, Cfb, Zfp354a, Hspa1l, Fshr, Gca, Spg21, LOC102288414, Slc6a19, Pnliprp2, Prrc1, Utp23, Arhgef26, Cfi,
Coch, Or4b1, Sergef, FAHD2B, Kri1, Fermt1, Krt24, Krt15, Cd300e, Mcfd2, Dctpp1, Prss33, Ndufb11, Ccl25, Rnase13, Frmpd2, Osgep, Lect2, Klhl31, Btg2, Rdh5, Sap30bp, Rpgr, Syne2, Rtl6,
Slc16a13, Mcm3, As3mt, Pla2g2f, Fam20b, Polr1g, Ucma, Galt, Gpr3, Ect2, Slc25a35, Col1a1, Cbx7, Fcgr2b, Apold1, Nedd8, Prkg1, Sdccag8, Enoph1, Pign, Mynn, Nadsyn1, Itm2b, Macroh2a1, Dnajc4,
Ttyh1, CXORF66, Ccng1, 1700024G13Rik, Mpped2, Gpr50, Nr2f1, Osbpl3, Foxh1, Snx33, Arg2, Ncoa3, Ptk2, Tgfb1, Zbtb11, Aup1, Snrnp70, Araf, Scarf1, Cilk1, Nox4, Ccbe1, Ext2, Cabp5, Ripor2

Set: Intermediate reticular nucleus
